Relations of Homo sapiens PLA2G2F in MSigDB transcription factor motif sets, through Pathway Commons

PLA2G2F has its expression controlled by AR; FOXF2; GATA1; NR2F2; SMAD1; SMAD4; ZEB1.